Organism: Caenorhabditis elegans
Source: Gene Ontology annotations
Aspect: biological process
Evidence codes: IMP mutant phenotype

Genes annotated directly (3):
- ccm-3 (Programmed cell death protein 10 homolog): involved in, IMP (part of Golgi organization; part of endosome organization; occurs in excretory canal) PMID:25743393
- gck-1 (Germinal center kinase 1;non-specific serine/threonine protein kinase): involved in, IMP (part of Golgi organization; part of endosome organization; occurs in excretory canal) PMID:25743393
- mrck-1 (Serine/threonine-protein kinase mrck-1;non-specific serine/threonine protein kinase): involved in, IMP (part of Golgi organization; part of endosome organization; occurs in excretory canal) PMID:25743393

Further genes annotated to more specific terms (2):
arf-6 cnt-1

GO term: positive regulation of endocytic recycling
Any process that activates or increases the frequency, rate or extent of endocytic recycling.
Identifier: GO:2001137
Parent terms: is a positive regulation of intracellular transport; is a regulation of endocytic recycling
Regulates: positively regulates endocytic recycling
Child terms with annotated genes: positive regulation of endosome to plasma membrane protein transport (2)
